Transcription factor: ZNF534 (zinc finger protein 534)
Species: Homo sapiens
Database: ChEA3 tissue library, ovary
Content: genes co-expressed with the factor in samples of this tissue

Co-expressed genes (300):
DEFB129, ADGRE3, TAAR2, SLC25A51P3, PPP1R2B, OR51I2, OR8J2, RP1-19N1.1, CD300LB, KLHL2P1, OR10P1, MICOS10P2, MCEMP1, AC097523.3, MTND6P11, FLT1P1, RP11-226P1.1, SIGLEC26P, AC008984.5, MTND5P21, MKRN6P, FCGR1BP, AC079325.5, MTCO3P5, RP11-632K21.6,
RP11-191A15.2, UQCRC2P1, NLRC4, RP1-229K20.8, TNFRSF10C, AC092568.1, CTD-3088G3.8, CEACAM16, CSF3R, RP11-925D8.1, RNASE8, RP11-299A16.1, RP5-1053E7.3, AC008984.7, PCNPP5, OR52P2P, RP11-22N12.2, MTCO2P5, CBLN2, LILRB3, RLBP1, AC079325.6, RP11-278L15.7, CEACAM4, SLC11A1,
TREML4, TSPAN16, AC127383.1, LILRA3, ITGAM, RP5-837M10.1, MGAM, ADGRG3, TLR1, RP11-1081L13.5, RP11-497H16.7, CTF2P, AC004069.1, ACTBP8, CXCR1, RP6-186E3.1, HAUS1P2, FAM238A, GRIFIN, MTND4P22, DDX10P1, AC090286.2, FEM1AP3, JAML, FGF6,
RP4-576H24.4, PHC2, AC011380.8, OR52K2, ATXN3L, RPL23AP71, MAP2K1P1, P2RX1, TMEM71, RP11-848G14.5, NCF2, ARGFXP1, TRPC2, CEACAM18, SLA, AC007272.3, BTNL3, C5orf58, IL18R1, FCGR3B, RNF149, TAS2R62P, RRM2P3, TRPM6, LLNLF-173C4.1,
PAPOLB, AC010522.1, RP11-214J9.1, CTD-3187F8.6, CLEC12B, RPS16P5, RIPOR2, SEC14L1, RP11-173E2.1, RP11-100G15.12, SH3BP2, CH17-296N19.1, AL672296.1, RPS3AP32, KCNE1, ITGAX, RP13-638C3.6, IL1R2, IRAG1, AC018755.18, HAL, TMIGD3, MMP21, NCF1B, KRT19P4,
RP3-354N19.3, TERB2, TAS2R40, AC012314.19, MKNK1, NDST4, AL078584.1, ELANE, RP3-369A17.6, RP11-1280N14.3, SNX18P23, RP11-206L10.2, ARF4P2, GABARAPL3, ARL6IP1P1, DYNLT4, AC138744.2, MYO1F, COX5AP2, RP11-494M8.1, DYSF, C16orf96, GTF2IP20, RP11-195C7.3, ASPRV1,
ATG16L2, APOBR, RNASE2, DAAM2, AC013264.1, SDR42E1P5, RP11-4M23.4, RNF175, RASSF2, CTC-250P20.2, SPATC1, STXBP2, RP11-631M6.3, CEACAM3, HCK, MXD1, AC010886.2, EPB42, RP11-597G23.1, RP11-203M5.6, MPO, TLR6, REC114, DOK3, OR10A3,
CXCR2, HLA-W, CTB-50L17.14, FGR, LYST, PRAM1, LLFOS-48D6.2, ZC3H11B, LRRK2, ETF1P3, MEIKIN, CFP, SLC22A4, NPM1P25, PIK3R5, TGM3, NBEAL2, RPL21P107, RP4-614C10.3, XXBAC-BCX105G6.12, SEC63P1, CD300LF, NCF4, PP2D1, RP11-384B12.2,
ARHGAP42P5, IL26, TRPV5, ALG1L13P, SLC5A7, TLR4, RPL26P9, RRN3P2, MOV10L1, DOCK2, AC133644.3, PGS1, RELT, FFAR2, PADI2, RP5-1041C10.3, IGHEP2, CCNL1, MIA-RAB4B, CSF2RB, RPL35AP26, RP11-47G11.2, RP11-492D6.3, CCR9, CASP5,
CXorf65, OR52B6, TRAF3IP3, RP11-379K17.9, CYTH4, OR1B1, RP11-327P2.7, CHST15, SUMO2P8, DUX4L50, CTC-527H23.1, CD53, ATP1B1P1, OR52K1, ZP2, P2RY13, AC007000.10, PRDM9, IPCEF1, PIWIL4, TLR2, RUBCNL, B3GNT8, PLCB2, LIPN,
SHOC1, DENND3, ABCC6P1, SEPHS1P1, MMP25, FTH1P20, CNTNAP3, ANKRD20A5P, RP11-23J18.1, SP140, CCR3, KIR2DL4, NAIP, HERC3, NPIPB9, RP11-829H16.5, HK3, FMNL1, RP4-673D20.3, PYHIN1, GRIN3A, BORCS8-MEF2B, CTXN2, CTD-3214H19.12, AGO4,
THEMIS2, PTPRE, CR1, SPATA1, RPL23AP61, ATP8B4, CC2D2A, CBX3P2, FOXD4L5, RP11-51L5.3, CHIA, VNN2, CHCHD4P5, PKD1L1, NBPF9, MGAM2, AGAP4, GAPT, TG, ATP6V0D2, SLC12A1, BMS1P4, CCR5, C2orf80, RPS10P14
